Structure: ABplpapaa
Species: Caenorhabditis elegans
Database: WormBase anatomy annotations
Description: embryonic cell
Identifier: WBbt:0005955
Parent terms: is a embryonic cell

Genes expressed here (6):
- egl-18 (Putative transcription factor egl-18): WBPaper00004833
- elt-6 (Transcription factor elt-6): WBPaper00040986; WBPaper00004833
- hcp-3 (Histone H3-like centromeric protein hcp-3): uncertain, WBPaper00005281
- hlh-2 (Helix-loop-helix protein hlh-2): WBPaper00002826
- pes-1 (Forkhead box protein pes-1): WBPaper00001926
- ten-1 (EGF-like domain-containing protein;Teneurin-1;Tox-GHH domain-containing protein): WBPaper00025239

Genes expressed here: WBPaper00040986 (27):
- F21D5.9 (C2H2-type domain-containing protein)
- pbrm-1 (Bromo domain-containing protein;HMG box domain-containing protein)
- sup-37 (C2H2-type domain-containing protein)
- ceh-41 (Homeobox domain-containing protein)
- die-1 (C2H2-type domain-containing protein)
- sma-9 (Transcription factor sma-9)
- C25D7.10 (TPT domain-containing protein)
- cep-1 (Transcription factor cep-1)
- zip-8 (bZIP transcription factor 8)
- dsl-1 (Delta-like protein dsl-1)
- lin-26 (Transcription factor lin-26)
- saeg-2 (Suppressor of activated egl-4 protein 2)
- myrf-2 (Myelin regulatory factor homolog 2, N-terminal)
- ceh-21 (Homeobox protein ceh-21)
- eef-1A.1 (Elongation factor 1-alpha)
- tbx-38 (T-box protein 38)
- fkh-4 (Forkhead box protein fkh-4)
- C50F7.5 (Basic proline-rich protein)
- cdc-5L (Cell division cycle 5-like protein)
- swsn-7 (ARID domain-containing protein;SWI/SNF chromatin remodeling complex subunit swsn-7)
- ceh-36 (Homeobox protein ceh-36)
- nhr-49 (NR LBD domain-containing protein;Nuclear hormone receptor family member nhr-49)
- egl-27 (Egg-laying defective protein 27;GATA-type domain-containing protein)
- dhhc-10 (Palmitoyltransferase)
- R144.3 (C2H2-type domain-containing protein)
- attf-4 (AT hook-containing protein attf-4)
- madf-10 (MADF domain-containing protein)
